# Nodular Goiter

Organism: Homo sapiens
Source: Harmonizome dataset DisGeNET Gene-Disease Associations
Set type: disease
Association: gene-disease associations curated from genetic association studies
Measurement: genetic association by data aggregation from genome-wide association and other genetic association studies

Genes (47):
ALG1, BCL2, BLACAT1, BRAF, CALCA, CTLA4, FAS, FLT3, FOXE1, FOXQ1, GAGE1, GAGE4, GAGE5, GAPDH, HABP2, HMGA2, IARS1, ITGA2B, JAZF1, KDR, LGALS3, MINPP1, MMP14, MMP2, MT1A,
MT1B, MT1E, MT1F, MT1G, MT1H, MT1M, MT1X, MT2A, MTNR1A, NRAS, PTMS, RET, SERPINA1, SLC5A5, TG, TGFB1, TP53, TPI1, TPO, TSHR, VEGFA, ZCCHC12

Link: https://www.disgenet.org/browser/0/1/0/C0018023
